Organism: Danio rerio
Source: Alliance of Genome Resources curated wild-type expression (part 2 of 5)
Aspect: zebrafish anatomy

Genes expressed here, continued:
- rel: (Adult, RNA in situ) PMID:25556858
- sb:cb8: (Segmentation:20-25 somites, RNA in situ); (Pharyngula:Prim-5, RNA in situ); 1 more
- hells: (Pharyngula:Prim-5, RNA in situ); (Adult, RNA in situ) PMID:25556858
- kcnq5a: (Larval:Day 4, RNA in situ) PMID:21692188; (Larval:Protruding-mouth, RNA in situ) PMID:21692188; 1 more
- camk4: (Segmentation:26+ somites, RNA in situ); (Hatching:Long-pec, RNA in situ); 5 more
- pbxip1b: (Segmentation:26+ somites, RNA in situ); (Pharyngula:Prim-5, RNA in situ); 1 more
- fez1: (Segmentation:20-25 somites, RNA in situ); (Segmentation:26+ somites, RNA in situ); 1 more
- noto: (Pharyngula:Prim-5, RNA in situ) PMID:16344459; (Segmentation:14-19 somites, RNA in situ) PMID:16818451
- fabp4a: (Pharyngula:Prim-5, RNA in situ); (Segmentation:26+ somites, RNA in situ); 1 more
- lrrtm4l2 (leucine rich repeat transmembrane neuronal 4 like 2): (Segmentation:26+ somites, RNA in situ); (Pharyngula:Prim-5, RNA in situ); 1 more
- cited2: (Segmentation:26+ somites, RNA in situ); (Pharyngula:Prim-5, RNA in situ); 1 more
- bdnf: (Pharyngula:Prim-25, RNA in situ); (Pharyngula:Prim-15, RNA in situ); 8 more
- nup62l: (Larval:Day 4, RNA in situ) PMID:25605329; (Larval:Protruding-mouth, RNA in situ) PMID:25605329
- myh14: (Larval:Protruding-mouth, RNA in situ) PMID:23665442; (Segmentation:20-25 somites, RNA in situ) PMID:23665442; 1 more
- amotl2a: (Pharyngula:Prim-25, RNA in situ); (Pharyngula:Prim-25, RNA in situ) PMID:17293535; 10 more
- fgfr4: (Pharyngula:Prim-5, RNA in situ) PMID:18296487
- rab15: (Adult, RNA in situ) PMID:25556858
- l1cama: (Segmentation:26+ somites, RNA in situ); (Hatching:Long-pec, RNA in situ); 5 more
- si:dkey-177p2.5: (Segmentation:20-25 somites, RNA in situ); (Pharyngula:Prim-5, RNA in situ); 3 more
- appa: (Pharyngula:Prim-5, RNA in situ) PMID:11862463
- coro1b: (Pharyngula:Prim-15, RNA in situ); (Pharyngula:Prim-25, RNA in situ)
- fosab: (Adult, RNA in situ) PMID:38331943; (Adult, RNA in situ) PMID:25556858; 6 more
- fkbp16: (Pharyngula:High-pec, RNA in situ); (Pharyngula:Prim-15, RNA in situ); 2 more
- sb:cb101 (sb:cb101): (Pharyngula:Prim-25, RNA in situ); (Pharyngula:Prim-15, RNA in situ)
- shhb (sonic hedgehog signaling molecule b): (Segmentation:14-19 somites, RNA in situ) PMID:16452095; (Pharyngula:High-pec, RNA in situ) PMID:16452095; 11 more
- lrrtm4l1: (Adult, RNA in situ) PMID:40183503
- thsd7aa: (Hatching:Long-pec, RNA in situ) PMID:21520329
- chd4b: (Adult, RNA in situ) PMID:25556858
- kif5aa: (Segmentation:14-19 somites, RNA in situ); (Pharyngula:Prim-5, RNA in situ) PMID:23684767
- si:dkey-229b18.3: (Larval:Day 5, RNA in situ); (Hatching:Long-pec, RNA in situ)
- id3: (Segmentation:20-25 somites, RNA in situ); (Adult, RNA in situ) PMID:26107416; 2 more
- mapk1 (mitogen-activated protein kinase 1): (Larval:Day 5, RNA in situ); (Pharyngula:Prim-15, RNA in situ); 4 more
- ptch2: (Segmentation:14-19 somites, RNA in situ) PMID:17998248
- slit2: (Larval:Day 4, RNA in situ) PMID:25864959
- smarca4b: (Adult, RNA in situ) PMID:25556858
- depdc5: (Pharyngula:Prim-5, RNA in situ) PMID:29761115
- foxp1b: (Adult, RNA in situ) PMID:25556858
- saxo6: (Pharyngula:Prim-15, RNA in situ) PMID:27658201; (Pharyngula:Prim-5, RNA in situ) PMID:27658201
- lmo4a: (Pharyngula:Prim-15, RNA in situ); (Pharyngula:Prim-25, RNA in situ)
- insm1a: (Adult, RNA in situ) PMID:25556858; (Segmentation:10-13 somites, RNA in situ) PMID:16487754
- sox19b: (Segmentation:26+ somites, RNA in situ); (Adult, RNA in situ) PMID:25556858; 5 more
- tuba1b: (Pharyngula:Prim-5, RNA in situ); (Segmentation:20-25 somites, RNA in situ); 1 more
- pcdh1a: (Larval:Protruding-mouth, RNA in situ) PMID:22001682; (Pharyngula:Prim-25, RNA in situ) PMID:22001682
- gabrr2a: (Adult, RT-PCR) PMID:27453477
- khdrbs1b: (Pharyngula:Prim-25, RNA in situ); (Hatching:Long-pec, RNA in situ); 2 more
- kcnma1b: (Pharyngula:Prim-5, RNA in situ) PMID:33728688; (Hatching:Long-pec, RNA in situ) PMID:33728688
- tp73: (Pharyngula:Prim-5, RNA in situ) PMID:12859970; (Pharyngula:Prim-5, RNA in situ) PMID:15529176; 14 more
- sat1b: (Adult, RNA in situ) PMID:25556858
- aqp11: (Pharyngula:Prim-5, RNA in situ) PMID:30951885
- sulf2a: (Segmentation:14-19 somites, RNA in situ); (Hatching:Pec-fin, RNA in situ) PMID:20981828; 8 more
- rasgef1ba: (Pharyngula:Prim-5, RNA in situ); (Segmentation:26+ somites, RNA in situ); 1 more
- esrrb: (Pharyngula:Prim-25, RNA in situ) PMID:17997606
- mycla: (Adult, RNA in situ) PMID:25556858
- bhlhe23: (Pharyngula:Prim-15, RNA in situ); (Pharyngula:Prim-5, RNA in situ); 7 more
- otx1: (Segmentation:20-25 somites, RNA in situ); (Segmentation:26+ somites, RNA in situ); 13 more
- cdca7a: (Pharyngula:High-pec, RNA in situ); (Hatching:Long-pec, RNA in situ)
- klhl13: (Pharyngula:Prim-5, RNA in situ); (Pharyngula:Prim-15, RNA in situ); 3 more
- jag1b: (Adult, RNA in situ) PMID:20534844
- kcnma1a: (Pharyngula:Prim-5, RNA in situ) PMID:33728688; (Hatching:Long-pec, RNA in situ) PMID:33728688
- plppr2a: (Segmentation:26+ somites, RNA in situ); (Segmentation:20-25 somites, RNA in situ); 3 more
- gabbr2 (gamma-aminobutyric acid type B receptor subunit 2): (Adult, RT-PCR) PMID:27453477
- zgc:100846: (Pharyngula:Prim-15, RNA in situ); (Pharyngula:Prim-25, RNA in situ)
- slc1a3b: (Adult, RT-PCR) PMID:19941938
- gli1: (Pharyngula:Prim-5, RNA in situ); (Pharyngula:Prim-15, RNA in situ) PMID:12620981; 8 more
- ppardb (peroxisome proliferator-activated receptor delta b): (Adult, RNA in situ) PMID:25556858
- si:ch211-266c8.2: (Hatching:Long-pec, RNA in situ); (Segmentation:20-25 somites, RNA in situ); 5 more
- tmem230a: (Segmentation:14-19 somites, RNA in situ) PMID:28542953
- meis1b (Meis homeobox 1 b): (Pharyngula:Prim-5, RNA in situ) PMID:23559552; (Pharyngula:Prim-5, RNA in situ); 6 more
- slc6a3: (Larval:Protruding-mouth, RNA in situ) PMID:17481897
- kcnb1: (Larval:Day 6, immunohistochemistry) PMID:40332468
- dnmt3bb.1 (DNA methyltransferase 3 beta, tandem duplicate b.1): (Hatching:Long-pec, RNA in situ); (Adult, RNA in situ) PMID:25556858; 1 more
- kdm5bb: (Segmentation:20-25 somites, RNA in situ); (Segmentation:26+ somites, RNA in situ); 2 more
- hsd11b2: (Adult, RNA in situ) PMID:23042946
- sb:cb68: (Pharyngula:Prim-5, RNA in situ); (Segmentation:20-25 somites, RNA in situ); 1 more
- dpysl4 (dihydropyrimidinase like 4): (Pharyngula:Prim-5, RNA in situ) PMID:15922676
- fosl1a: (Adult, RNA in situ) PMID:25556858
- cadps2: (Hatching:Long-pec, RNA in situ); (Pharyngula:Prim-15, RNA in situ); 2 more
- gnai2a: (Pharyngula:Prim-25, RNA in situ); (Segmentation:26+ somites, RNA in situ); 5 more
- s100b: (Adult, immunohistochemistry) PMID:20534844
- skia: (Pharyngula:Prim-25, RNA in situ); (Pharyngula:Prim-5, RNA in situ); 6 more
- nr1d4b (nuclear receptor subfamily 1, group D, member 4b): (Adult, RNA in situ) PMID:25556858
- tsen54: (Pharyngula:Prim-5, RNA in situ) PMID:21273289
- nrxn1a: (Pharyngula:Prim-15, RNA in situ) PMID:22516065
- nucb2b: (Segmentation:20-25 somites, RNA in situ); (Pharyngula:Prim-25, RNA in situ); 3 more
- l3mbtl2: (Adult, RNA in situ) PMID:25556858
- slc7a6os: (Segmentation:26+ somites, RNA in situ) PMID:25803583
- cacnb4b: (Pharyngula:Prim-15, RNA in situ) PMID:18682574
- gpc1b: (Pharyngula:Prim-15, RNA in situ); (Pharyngula:High-pec, RNA in situ); 2 more
- nr2f6b: (Adult, RNA in situ) PMID:25556858
- sobpb: (Adult, RNA in situ) PMID:25556858
- sephs3: (Pharyngula:Prim-15, RNA in situ); (Pharyngula:Prim-25, RNA in situ); 3 more
- kif1b: (Adult, RNA in situ) PMID:25556858
- fn1b: (Adult, RNA-seq) PMID:38598053
- gabrd: (Adult, RT-PCR) PMID:27453477
- zmym2: (Adult, RNA in situ) PMID:25556858
- kin: (Adult, RNA in situ) PMID:25556858
- cdk5r1b (cyclin dependent kinase 5, regulatory subunit 1b (p35)): (Pharyngula:Prim-5, RNA in situ); (Segmentation:20-25 somites, RNA in situ); 3 more
- lin7a: (Pharyngula:Prim-15, RNA in situ); (Pharyngula:Prim-25, RNA in situ); 5 more
- abat: (Segmentation:20-25 somites, RNA in situ); (Pharyngula:Prim-5, RNA in situ); 6 more
- pcp4a: (Larval:Day 5, RNA in situ) PMID:16506201; (Hatching:Long-pec, RNA in situ) PMID:16506201; 2 more
- fkrp (fukutin related protein): (Pharyngula:Prim-15, RNA in situ) PMID:18632251
- mtmr14: (Adult, RNA in situ) PMID:25556858
- sat2a.1: (Adult, RNA in situ) PMID:25556858
- smarcc1a: (Adult, RNA in situ) PMID:25556858
- tnrc18: (Adult, RNA in situ) PMID:25556858
- gnrh3: (Adult, immunohistochemistry) PMID:26157069; (Pharyngula:Prim-5, RNA in situ) PMID:17036230; 2 more
- sipa1l2a: (Segmentation:14-19 somites, RNA in situ); (Pharyngula:High-pec, RNA in situ); 6 more
- chfr (checkpoint with forkhead and ring finger domains, E3 ubiquitin protein ligase): (Adult, RNA in situ) PMID:25556858
- zfp36l2: (Adult, RNA in situ) PMID:25556858
- cep170bb: (Adult, RNA in situ) PMID:25556858
- kcnab1a: (Pharyngula:High-pec, RNA in situ); (Larval:Day 5, RNA in situ); 1 more
- cdkn1bb: (Segmentation:26+ somites, RNA in situ); (Pharyngula:Prim-5, RNA in situ); 1 more
- ddx46: (Larval:Day 4, RNA in situ) PMID:22442707
- jmjd4: (Adult, RNA in situ) PMID:25556858
- meis2a: (Pharyngula:High-pec, RNA in situ); (Segmentation:20-25 somites, RNA in situ); 4 more
- syt4: (Segmentation:26+ somites, RNA in situ); (Hatching:Long-pec, RNA in situ); 3 more
- porcn: (Pharyngula:Prim-5, RNA in situ) PMID:22357957
- zfand5a: (Adult, RNA in situ) PMID:25556858
- zdhhc5a: (Adult, RNA in situ) PMID:25556858
- zic2b: (Adult, RNA in situ) PMID:25556858
- klf2b: (Adult, RNA in situ) PMID:25556858
- naalad2: (Segmentation:26+ somites, RNA in situ); (Pharyngula:Prim-15, RNA in situ); 3 more
- pabpc1b: (Pharyngula:Prim-25, RNA in situ); (Pharyngula:Prim-15, RNA in situ)
- si:ch211-170a17.1: (Pharyngula:Prim-5, RNA in situ); (Segmentation:26+ somites, RNA in situ); 3 more
- tmem17: (Hatching:Long-pec, RNA in situ); (Pharyngula:High-pec, RNA in situ)
- igdcc3: (Segmentation:26+ somites, RNA in situ); (Pharyngula:Prim-5, RNA in situ); 1 more
- spock1: (Pharyngula:Prim-25, RNA in situ); (Segmentation:20-25 somites, RNA in situ); 3 more
- carmil2: (Pharyngula:Prim-15, RNA in situ) PMID:26426389; (Pharyngula:Prim-5, RNA in situ) PMID:26426389
- htr1aa: (Adult, RNA in situ) PMID:31905199
- atp6v0cb: (Hatching:Long-pec, RNA in situ); (Larval:Day 5, RNA in situ); 3 more
- kctd4 (potassium channel tetramerization domain containing 4): (Hatching:Long-pec, RNA in situ) PMID:19166982; (Pharyngula:Prim-5, RNA in situ) PMID:19166982; 2 more
- dpysl2b: (Hatching:Long-pec, RNA in situ) PMID:16168718; (Segmentation:14-19 somites, RNA in situ) PMID:15922676; 1 more
- neo1a: (Pharyngula:Prim-5, RNA in situ) PMID:15081375; (Pharyngula:Prim-5, RNA in situ); 2 more
- hdac11: (Adult, RNA in situ) PMID:25556858
- ap1s1: (Pharyngula:Prim-5, RNA in situ); (Segmentation:26+ somites, RNA in situ); 1 more
- sst1.1 (somatostatin 1, tandem duplicate 1): (Pharyngula:Prim-5, RNA in situ); (Pharyngula:Prim-15, RNA in situ); 8 more
- gpm6ab (glycoprotein M6Ab): (Pharyngula:Prim-5, RNA in situ) PMID:16289898
- gata2a: (Adult, RNA in situ) PMID:25556858
- foxo6b: (Pharyngula:Prim-5, RNA in situ) PMID:23684812; (Pharyngula:Prim-5, RNA in situ)
- prickle2b: (Hatching:Long-pec, RNA in situ); (Pharyngula:Prim-5, RNA in situ); 5 more
- sox11a: (Segmentation:26+ somites, RNA in situ); (Segmentation:20-25 somites, RNA in situ); 9 more
- atp1a3b: (Pharyngula:High-pec, RNA in situ); (Hatching:Long-pec, RNA in situ)
- draxina: (Pharyngula:Prim-25, RNA in situ) PMID:22265871; (Pharyngula:Prim-5, RNA in situ) PMID:22265871
- gfod2: (Pharyngula:Prim-5, RNA in situ) PMID:32197942; (Adult, RNA in situ) PMID:32197942; 2 more
- sema3fb: (Hatching:Pec-fin, RNA in situ) PMID:17879313; (Pharyngula:Prim-25, RNA in situ) PMID:17879313
- ntrk2b: (Pharyngula:Prim-5, RNA in situ) PMID:33391871; (Pharyngula:Prim-5, RNA in situ) PMID:29322524
- tac3a: (Adult, RT-PCR) PMID:22580006
- bgnb: (Pharyngula:High-pec, RNA in situ); (Hatching:Long-pec, RNA in situ)
- fryb: (Segmentation:14-19 somites, RNA in situ); (Segmentation:26+ somites, RNA in situ); 6 more
- ldlrb (low density lipoprotein receptor b): (Adult, RNA in situ) PMID:39551948; (Adult, RNA-seq) PMID:39551948
- adcyap1r1b: (Pharyngula:High-pec, RNA in situ) PMID:18003738; (Pharyngula:Prim-25, RNA in situ) PMID:18003738; 4 more
- st8sia3: (Larval:Day 5, RNA in situ) PMID:18642128; (Pharyngula:Prim-25, RNA in situ) PMID:18642128; 2 more
- im:7160065: (Pharyngula:Prim-5, RNA in situ); (Pharyngula:Prim-25, RNA in situ); 3 more
- im:7140566: (Hatching:Long-pec, RNA in situ); (Pharyngula:Prim-15, RNA in situ); 3 more
- poc5: (Larval:Protruding-mouth, RNA in situ) PMID:25642776; (Hatching:Long-pec, RNA in situ) PMID:25642776
- dido1: (Adult, RNA in situ) PMID:25556858
- sall1a: (Pharyngula:Prim-5, RNA in situ); (Pharyngula:Prim-25, RNA in situ); 6 more
- eno2: (Pharyngula:Prim-15, RNA in situ); (Segmentation:20-25 somites, RNA in situ); 5 more
- mlnr (motilin receptor): (Adult, RT-PCR) PMID:23500008
- slitrk5a: (Hatching:Long-pec, RNA in situ) PMID:24123428
- il4 (interleukin 4): (Adult, RNA-seq) PMID:32028681
- sb:cb663: (Segmentation:14-19 somites, RNA in situ)
- spry2: (Adult, RNA in situ) PMID:18666124
- pax6a: (Hatching:Long-pec, RNA in situ) PMID:21527633; (Hatching:Long-pec, RNA in situ) PMID:32581684; 33 more
- cux2a: (Segmentation:14-19 somites, RNA in situ)
- foxj1a: (Adult, RNA in situ) PMID:34610312
- scrt1b: (Pharyngula:Prim-25, RNA in situ); (Segmentation:20-25 somites, RNA in situ); 5 more
- fgf16: (Pharyngula:Prim-25, RNA in situ) PMID:25357195; (Pharyngula:Prim-5, RNA in situ) PMID:25357195; 4 more
- nes: (Hatching:Long-pec, RNA in situ) PMID:17651502; (Hatching:Pec-fin, RNA in situ) PMID:17651502; 3 more
- apc: (Pharyngula:Prim-5, RNA in situ); (Segmentation:20-25 somites, RNA in situ); 5 more
- irx3b: (Adult, RNA in situ) PMID:25556858
- egr1: (Hatching:Long-pec, RNA in situ) PMID:23209659
- pomt1: (Pharyngula:Prim-15, RNA in situ) PMID:18632251
- brms1 (BRMS1 transcriptional repressor and anoikis regulator): (Adult, RNA in situ) PMID:25556858
- ldb2a: (Pharyngula:Prim-5, RNA in situ) PMID:9507128
- cbx7b: (Adult, RNA in situ) PMID:25556858
- elf2a: (Adult, RNA in situ) PMID:25556858
- scml2: (Adult, RNA in situ) PMID:25556858
- nrp2b: (Pharyngula:High-pec, RNA in situ); (Pharyngula:Prim-5, RNA in situ); 5 more
- nrg3b: (Adult, RNA in situ) PMID:41822750
- stmn1b: (Pharyngula:Prim-5, RNA in situ) PMID:19166982; (Larval:Protruding-mouth, RNA in situ) PMID:19166982; 1 more
- grhl2a: (Adult, RNA in situ) PMID:25556858
- sall3a: (Pharyngula:Prim-5, RNA in situ) PMID:12590351; (Larval:Protruding-mouth, RNA in situ) PMID:12590351; 1 more
- mbtd1: (Adult, RNA in situ) PMID:25556858
- hey2: (Adult, RNA in situ) PMID:25556858
- max: (Adult, RNA in situ) PMID:25556858
- atg5: (Pharyngula:Prim-5, RNA in situ) PMID:22082871; (Pharyngula:Prim-15, RNA in situ) PMID:22082871
- rab11ba: (Adult, RNA in situ) PMID:25556858
- nherf1a: (Segmentation:26+ somites, RNA in situ); (Pharyngula:Prim-5, RNA in situ); 1 more
- msh2: (Hatching:Pec-fin, RNA in situ) PMID:15488992; (Hatching:Long-pec, RNA in situ) PMID:15488992
- fgf17: (Segmentation:26+ somites, RNA in situ); (Segmentation:14-19 somites, RNA in situ); 5 more
- nr2c2: (Segmentation:20-25 somites, RNA in situ); (Pharyngula:Prim-15, RNA in situ); 4 more
- zgc:77375: (Segmentation:20-25 somites, RNA in situ); (Segmentation:26+ somites, RNA in situ); 1 more
- dact1: (Pharyngula:Prim-5, RNA in situ) PMID:15188426
- rcor2: (Pharyngula:High-pec, RNA in situ); (Adult, RNA in situ) PMID:25556858; 1 more
- fmr1: (Adult, immunohistochemistry) PMID:15818485; (Adult, immunohistochemistry) PMID:19936290
- prok2: (Adult, RNA in situ) PMID:20102264
- irf7: (Hatching:Long-pec, RNA in situ); (Pharyngula:Prim-25, RNA in situ); 5 more
- scube3: (Segmentation:26+ somites, RNA in situ) PMID:22609552
- pou2f1b: (Adult, RNA in situ) PMID:25556858
- msi2a: (Pharyngula:Prim-25, RNA in situ); (Pharyngula:Prim-15, RNA in situ); 5 more
- tatdn1: (Hatching:Long-pec, RNA in situ); (Pharyngula:Prim-15, RNA in situ); 2 more
- olfm2a (olfactomedin 2a): (Segmentation:20-25 somites, RNA in situ); (Pharyngula:Prim-25, RNA in situ); 3 more
- sox9a: (Adult, RNA in situ) PMID:16828638; (Adult, RNA in situ) PMID:19646228; 1 more
- e2f5 (E2F transcription factor 5): (Adult, RNA in situ) PMID:25556858
- npb (neuropeptide B): (Segmentation:20-25 somites, RNA in situ); (Segmentation:26+ somites, RNA in situ); 5 more
- reln: (Pharyngula:Prim-5, RNA in situ) PMID:22364494; (Hatching:Long-pec, RNA in situ) PMID:22364494; 1 more
- hcrtr2: (Hatching:Long-pec, RNA in situ) PMID:17941721
- rdh12: (Pharyngula:Prim-5, RNA in situ); (Pharyngula:Prim-15, RNA in situ); 3 more
- otpa: (Adult, RNA in situ) PMID:25556858; (Larval:Day 5, immunohistochemistry) PMID:24127437; 2 more
- prmt9: (Hatching:Long-pec, RNA in situ) PMID:41260215
- im:7153388: (Segmentation:26+ somites, RNA in situ); (Pharyngula:High-pec, RNA in situ); 5 more
- dnajc1: (Adult, RNA in situ) PMID:25556858
- pcbp3: (Pharyngula:High-pec, RNA in situ); (Hatching:Long-pec, RNA in situ); 2 more
- sox11b: (Segmentation:14-19 somites, RNA in situ) PMID:25010521; (Pharyngula:Prim-5, RNA in situ) PMID:10741422; 1 more
- dag1 (dystroglycan 1): (Pharyngula:Prim-15, RNA in situ) PMID:18632251; (Pharyngula:Prim-15, immunohistochemistry) PMID:18632251
- hes1: (Segmentation:20-25 somites, RNA in situ) PMID:40228713; (Segmentation:20-25 somites, RNA in situ); 9 more
- im:7147630: (Pharyngula:Prim-5, RNA in situ); (Pharyngula:High-pec, RNA in situ); 6 more
- fgf8a: (Larval:Day 4, RNA in situ) PMID:10207138; (Pharyngula:High-pec, RNA in situ); 36 more
- si:dkeyp-113d7.1: (Adult, RNA in situ) PMID:25556858
- syn2a: (Pharyngula:Prim-5, RNA in situ) PMID:25239370; (Larval:Protruding-mouth, RNA in situ) PMID:25239370; 1 more
- sim1a: (Pharyngula:Prim-15, RNA in situ) PMID:16691572; (Pharyngula:Prim-5, RNA in situ) PMID:16691572; 5 more
- taf3: (Adult, RNA in situ) PMID:25556858
- ptp4a3a: (Pharyngula:Prim-25, RNA in situ) PMID:23641863
- hivep3a: (Pharyngula:Prim-5, RNA in situ)
- syn3: (Pharyngula:Prim-15, RNA in situ) PMID:25239370; (Pharyngula:Prim-5, RNA in situ) PMID:25239370
- adgrv1: (Segmentation:20-25 somites, RNA in situ); (Pharyngula:Prim-5, RNA in situ); 1 more
- mtmr8: (Segmentation:14-19 somites, RNA in situ); (Segmentation:14-19 somites, RNA in situ) PMID:19325702
- supt5h (SPT5 homolog, DSIF elongation factor subunit): (Adult, RNA in situ) PMID:25556858
- gabra2b (gamma-aminobutyric acid type A receptor subunit alpha2b): (Adult, RT-PCR) PMID:27453477
- tgfb1a: (Pharyngula:Prim-5, RNA in situ) PMID:25603803; (Segmentation:10-13 somites, RNA in situ) PMID:25603803
- pik3c2b: (Segmentation:14-19 somites, RNA in situ)
- adipor1b: (Adult, RNA in situ) PMID:30843204
- sb:eu606: (Hatching:Long-pec, RNA in situ); (Larval:Day 5, RNA in situ); 6 more
- mast1b: (Pharyngula:Prim-5, RNA in situ)
- npvf: (Adult, RT-PCR) PMID:33485851
- her8.2: (Adult, RNA in situ) PMID:25556858
- actn2b: (Pharyngula:Prim-5, RNA in situ) PMID:22253474
- dpm1: (Pharyngula:Prim-5, RNA in situ) PMID:27291147
- mier1a: (Adult, RNA in situ) PMID:25556858
- eomesa: (Pharyngula:Prim-25, RNA in situ); (Pharyngula:Prim-25, RNA in situ) PMID:21471212; 12 more
- cbll1: (Adult, RNA in situ) PMID:25556858
- fgf3: (Adult, RNA in situ) PMID:18666124
- zswim6: (Pharyngula:Prim-5, RNA in situ) PMID:25105228; (Hatching:Long-pec, RNA in situ) PMID:25105228
- atp1a3al: (Segmentation:20-25 somites, RNA in situ); (Pharyngula:Prim-25, RNA in situ); 3 more
- anos1a: (Adult, RNA in situ) PMID:22472058
- bcam: (Hatching:Long-pec, RNA in situ); (Pharyngula:Prim-5, RNA in situ); 5 more
- peli1b: (Pharyngula:Prim-5, RNA in situ) PMID:30716445
- col9a2: (Segmentation:20-25 somites, RNA in situ); (Pharyngula:Prim-5, RNA in situ); 3 more
- pgr: (Adult, RNA in situ) PMID:22140581
- hey1: (Pharyngula:Prim-5, RNA in situ); (Segmentation:26+ somites, RNA in situ); 7 more
- mier1b: (Adult, RNA in situ) PMID:25556858
- nfil3: (Pharyngula:Prim-5, RNA in situ); (Pharyngula:Prim-25, RNA in situ); 3 more
- nlgn2a: (Hatching:Long-pec, RNA in situ) PMID:20063411; (Hatching:Long-pec, RNA in situ) PMID:20034102; 1 more
- arnt2: (Pharyngula:Prim-5, RNA in situ) PMID:12151636; (Pharyngula:Prim-25, RNA in situ) PMID:19234064
- spty2d1: (Adult, RNA in situ) PMID:25556858
- stat5a: (Adult, RNA in situ) PMID:25556858
- rxrgb: (Adult, RNA in situ) PMID:25556858
- klhl2: (Adult, RNA in situ) PMID:25556858
- quob (quattro b): (Pharyngula:Prim-15, RNA in situ); (Pharyngula:Prim-5, RNA in situ); 3 more
- zic3: (Pharyngula:High-pec, RNA in situ); (Pharyngula:Prim-15, RNA in situ); 7 more
- mdkb: (Hatching:Long-pec, RNA in situ); (Segmentation:26+ somites, RNA in situ); 7 more
- pomgnt1: (Pharyngula:Prim-15, RNA in situ) PMID:18632251
- dusp6: (Adult, RNA in situ) PMID:18666124; (Segmentation:10-13 somites, RNA in situ) PMID:18454145
- bmp2b (bone morphogenetic protein 2b): (Adult, RNA in situ) PMID:34685774
- skida1: (Segmentation:20-25 somites, RNA in situ); (Pharyngula:Prim-15, RNA in situ); 3 more
- pou3f3b: (Adult, RNA in situ) PMID:25556858
- aimp2: (Pharyngula:Prim-5, RNA in situ) PMID:34872004; (Larval:Protruding-mouth, RNA in situ) PMID:34872004; 2 more
- nr1i2: (Pharyngula:Prim-5, RNA in situ); (Segmentation:20-25 somites, RNA in situ); 6 more
- lmx1a: (Hatching:Long-pec, RNA in situ) PMID:23942840; (Larval:Protruding-mouth, RNA in situ) PMID:23942840
- plekhh1: (Pharyngula:Prim-25, RNA in situ); (Pharyngula:Prim-15, RNA in situ)
- ucn3l: (Larval:Protruding-mouth, RNA in situ) PMID:20533356; (Hatching:Long-pec, RNA in situ) PMID:20533356
- znfx1: (Adult, RNA in situ) PMID:25556858
- pax2b: (Adult, RNA in situ) PMID:25556858
- appb: (Hatching:Long-pec, RNA in situ) PMID:34958801; (Pharyngula:Prim-15, RNA in situ) PMID:18284334; 3 more
- btbd6b: (Pharyngula:Prim-15, RNA in situ); (Pharyngula:Prim-25, RNA in situ)
- ahcyl1: (Hatching:Long-pec, RNA in situ); (Pharyngula:High-pec, RNA in situ)
- septin5b: (Pharyngula:Prim-5, RNA in situ) PMID:28261064
- ncam1b: (Segmentation:20-25 somites, RNA in situ) PMID:11461158; (Pharyngula:High-pec, RNA in situ); 1 more
- foxd1: (Adult, RNA in situ) PMID:25556858
- kctd15a: (Pharyngula:Prim-25, RNA in situ); (Pharyngula:Prim-5, RNA in situ) PMID:22348293; 7 more
- pprc1: (Pharyngula:Prim-25, RNA in situ); (Hatching:Long-pec, RNA in situ); 2 more
- cdh10a: (Pharyngula:Prim-15, RNA in situ) PMID:16488669; (Pharyngula:Prim-5, RNA in situ) PMID:16488669; 1 more
- ivns1abpa: (Adult, RNA in situ) PMID:25556858
- sh3gl2a: (Segmentation:26+ somites, RNA in situ); (Pharyngula:Prim-5, RNA in situ); 6 more
- csnk1e: (Pharyngula:Prim-5, RNA in situ) PMID:18064361
- mir9-3: (Pharyngula:Prim-5, RNA in situ) PMID:26673698; (Hatching:Long-pec, RNA in situ) PMID:26673698
- dnm1a: (Pharyngula:Prim-5, RNA in situ) PMID:37031448
- phf12b: (Adult, RNA in situ) PMID:25556858
- ngfra: (Adult, RNA in situ) PMID:31905199
- tsc22d1: (Segmentation:20-25 somites, RNA in situ); (Segmentation:26+ somites, RNA in situ); 2 more
- wnt8b: (Pharyngula:Prim-15, RNA in situ); (Pharyngula:Prim-5, RNA in situ) PMID:26713625; 3 more
- smad10a: (Adult, RNA in situ) PMID:25556858
- hmgb2b: (Adult, RNA in situ) PMID:25556858
- tnika: (Segmentation:26+ somites, RNA in situ); (Pharyngula:Prim-5, RNA in situ); 1 more
- nacc1b: (Adult, RNA in situ) PMID:25556858
- sox3: (Pharyngula:Prim-25, RNA in situ); (Pharyngula:Prim-5, RNA in situ); 3 more
- appl1: (Pharyngula:Prim-5, immunohistochemistry) PMID:18455989; (Pharyngula:Prim-5, RNA in situ) PMID:18455989
- mycb: (Adult, RNA in situ) PMID:25556858
- dpf3: (Adult, RNA in situ) PMID:25556858
- cntn5: (Pharyngula:Prim-5, RNA in situ) PMID:34958801; (Hatching:Long-pec, RNA in situ) PMID:34958801
- zgc:77614: (Segmentation:14-19 somites, RNA in situ)
- gmeb1: (Adult, RNA in situ) PMID:25556858
- nfil3-6: (Adult, RNA in situ) PMID:25556858
- lmo3: (Pharyngula:Prim-15, RNA in situ); (Pharyngula:High-pec, RNA in situ); 6 more
- ikzf2: (Adult, RNA in situ) PMID:25556858
- kcnq3 (potassium voltage-gated channel subfamily Q member 3): (Larval:Protruding-mouth, RNA in situ) PMID:21692188; (Larval:Day 4, RNA in situ) PMID:21692188; 1 more
- khdrbs3: (Hatching:Long-pec, RNA in situ) PMID:29354154; (Pharyngula:Prim-5, RNA in situ) PMID:29354154
- mcama: (Pharyngula:Prim-5, RNA in situ); (Pharyngula:Prim-25, RNA in situ); 3 more
- aars1 (alanyl-tRNA synthetase 1): (Pharyngula:Prim-5, RNA in situ) PMID:34872004; (Hatching:Long-pec, RNA in situ) PMID:34872004; 2 more
- pcdh9: (Larval:Protruding-mouth, RNA in situ) PMID:19616130; (Larval:Protruding-mouth, RNA in situ) PMID:22001682; 3 more
- pou6f1: (Adult, RNA in situ) PMID:25556858
- tox3: (Adult, RNA in situ) PMID:25556858
- sid4: (Pharyngula:Prim-5, RT-PCR) PMID:15936329
- crabp1a (cellular retinoic acid binding protein 1a): (Pharyngula:Prim-25, RNA in situ); (Hatching:Long-pec, RNA in situ) PMID:19166982; 5 more

Structure: telencephalon
The anterior and dorsal forebrain neuromere. In ray-finned fishes and most pronounced in teleosts the roof plate of the embryonic telencephalon extends laterally with the effect that the paired alar plates forming the hemispheric walls roll out lateroventrally in a process called eversion. This is unlike the development in other vertebrate groups. From Neuroanatomy of the Zebrafish Brain.
Identifier: ZFA:0000079
Parent terms: is a anatomical entity; is a multi-tissue structure; part of forebrain
Child terms with annotated genes: optic recess (11); ventral telencephalon (251); olfactory bulb (268); dorsal telencephalon (290); telencephalic white matter (35); telencephalic ventricle (19); floor plate telencephalic region (4); telencephalic nucleus (141); dorso-rostral cluster (24)
